Organism: Mus musculus
Source: miEAA, miRWalk GO mature

microRNAs (1):
mmu-miR-124-3p

microRNA set: GO0051006 positive regulation of lipoprotein lipase activity
